GO term: regulation of intracellular pH
Species: Candidozyma auris
Database: Gene Ontology annotations
Description: Any process that modulates the internal pH of a cell, corresponding to a change in hydrogen ion concentration.
Identifier: GO:0051453
Synonyms: cell pH regulation; cellular hydrogen ion homeostasis; cellular pH regulation; pH regulation in cell; proton homeostasis; regulation of cell pH
Parent terms: is a regulation of pH; is a intracellular monoatomic cation homeostasis; is a regulation of biological quality
Aspect: biological process
Evidence codes: IEA electronic annotation

Genes annotated directly (1):
- B9J08_002855: acts upstream of or within, IEA
